vacuolar acidification
Homo sapiens, Gene Ontology annotations

Any process that reduces the pH of the vacuole, corresponding to an increase in hydrogen ion concentration.

Identifier: GO:0007035
Parent terms: is a intracellular pH reduction
Child terms with annotated genes: lysosomal lumen acidification (24)
Aspect: biological process
Evidence codes: IBA biological aspect of ancestor; ISS sequence or structural similarity; NAS non-traceable author statement; TAS traceable author statement

Genes annotated directly (18):
- RNASEK (ribonuclease K): involved in, NAS PMID:32001091
- ATP6V1H (ATPase H+ transporting V1 subunit H): involved in, NAS PMID:32001091; NAS PMID:9442887
- DMXL1 (Dmx like 1): involved in, NAS PMID:34249946
- ATP6V0E1 (ATPase H+ transporting V0 subunit e1): involved in, ISS
- ATP6V0A1 (ATPase H+ transporting V0 subunit a1): involved in, TAS PMID:22982048; IBA
- ATP6V1F (ATPase H+ transporting V1 subunit F): involved in, NAS PMID:32001091
- ROGDI (rogdi atypical leucine zipper): involved in, NAS PMID:34249946
- WDR7 (WD repeat domain 7): involved in, NAS PMID:34249946
- TCIRG1 (T cell immune regulator 1, ATPase H+ transporting V0 subunit a3): involved in, NAS PMID:32001091; IBA
- SLC11A1 (solute carrier family 11 member 1): involved in, ISS
- ATP6V0E2 (ATPase H+ transporting V0 subunit e2): involved in, ISS
- ATP6V0B (ATPase H+ transporting V0 subunit b): involved in, NAS PMID:32001091
- DMXL2 (Dmx like 2): involved in, NAS PMID:34249946
- ATP6V1D (ATPase H+ transporting V1 subunit D): involved in, NAS PMID:32001091; IBA
- ATP6AP1 (ATPase H+ transporting accessory protein 1): involved in, NAS PMID:32001091
- ATP6V1A (ATPase H+ transporting V1 subunit A): involved in, NAS PMID:32001091
- ATP6V0C (ATPase H+ transporting V0 subunit c): involved in, NAS PMID:32001091
- ATP6AP2 (ATPase H+ transporting accessory protein 2): involved in, NAS PMID:32001091

Genes annotated directly: involved in, IBA (7):
ATP6V0A2, ATP6V0A4, ATP6V0D1, ATP6V0D2, ATP6V1B1, ATP6V1B2, VMA22

Complexes and other annotated entities (3):
- Vacuolar proton translocating ATPase complex, ATP6V0A3 variant: involved in, NAS PMID:32001091
- RAVE complex, DMXL2 variant: involved in, NAS PMID:34249946
- RAVE complex, DMXL1 variant: involved in, NAS PMID:34249946

Further genes annotated to more specific terms (12):
- CREG1 (cellular repressor of E1A stimulated genes 1)
- CLN6 (CLN6 transmembrane ER protein)
- CLN5 (CLN5 lysosomal BMP synthase)
- LAMP1 (lysosome associated membrane protein 1)
- LAMP2 (lysosome associated membrane protein 2)
- PPT1 (palmitoyl-protein thioesterase 1)
- GRN (granulin precursor)
- SNAPIN (SNAP associated protein)
- CLN3 (CLN3 lysosomal/endosomal transmembrane protein, battenin)
- VMA21 (vacuolar ATPase assembly factor VMA21)
- VMA12 (vacuolar ATPase assembly factor VMA12)
- TMEM9 (transmembrane protein 9)
